regulation of apoptotic signaling pathway
Homo sapiens, Gene Ontology annotations

Any process that modulates the frequency, rate or extent of apoptotic signaling pathway.

Identifier: GO:2001233
Synonyms: regulation of apoptotic signalling pathway
Parent terms: is a regulation of signal transduction; is a regulation of apoptotic process
Regulates: regulates apoptotic signaling pathway
Child terms with annotated genes: negative regulation of apoptotic signaling pathway (197); positive regulation of apoptotic signaling pathway (108); regulation of extrinsic apoptotic signaling pathway (124); regulation of intrinsic apoptotic signaling pathway (167)
Aspect: biological process
Further genes annotated only to more specific terms: 306
Evidence codes: IEA electronic annotation; IMP mutant phenotype; TAS traceable author statement

Genes annotated directly (2):
- BEX3 (brain expressed X-linked 3): involved in, TAS
- PPIA (peptidylprolyl isomerase A): involved in, IMP PMID:23180369

Genes annotated directly: involved in, IEA (8):
BAK1 SIAH1 BAX SIAH2 BID MCL1 BCL2 BCL2L1
